Desmin-related myopathy
Homo sapiens, Human Protein Atlas

Genes (3):
- SVIL (supervillin)
- SELENON (selenoprotein N)
- DES (desmin)
